BL2212 (LATS1)
Homo sapiens, Harmonizome dataset NURSA Protein Complexes

Set type: protein complex
Association: protein-protein complex associations by identification of protein in complex recovered using IP-MS
Measurement: protein complex by immuno-precipitation followed by mass spectrometry

Genes (215):
ACLY, ACTB, ACTBL2, ACTC1, ACTG1, ACTG2, AHCY, AHNAK, AKR1A1, ALDOA, AMY1B, ANXA1, ANXA2, ANXA4, ANXA5, ASCC3, BAG6, CALML5, CAPG, CAPZB, CARMIL3, CBR1, CCAR2, CCT2, CCT3,
CCT4, CCT5, CCT6A, CCT7, CCT8, CFL1, CLIC1, CLIP1, CLTC, CLTCL1, COPZ1, CRBN, CSTA, DCD, DDB1, DDX5, DMPK, DNAJA1, DNM2, DSG1, DSP, DYNC1I2, EEF1A1, EEF1A2, EEF1B2P3,
EEF1G, EEF2, EFHD2, EFTUD2, EIF3L, ELANE, ELOA, ELOC, ENO1, ENO3, EPM2A, EPRS1, ETNK2, EZR, FASN, FHL3, FLII, FLNB, FSCN1, GANAB, GAPDH, GARS1, GPI, GRIP1, H2AC8,
H2BC10, H4C16, HNRNPK, HNRNPM, HNRNPU, HRNR, HSP90AA1, HSP90AB1, HSP90B1, HSPA1B, HSPA1L, HSPA2, HSPA5, HSPA6, HSPA8, HSPB1, HSPD1, IARS1, IGFBP3, IQGAP1, KARS1, KPNA2, KPNB1, LARS1, LATS1,
LATS2, LDHA, LDHB, LMNA, LRRFIP1, MAGT1, MARS1, MATR3, MOB1A, MYH9, MYL12A, MYL6, MYL9, MYO1E, MYO1F, NACA, NDRG1, NONO, NPM1, NR2C2, NSUN2, NUMA1, PAICS, PARP1, PCBP1,
PCBP2, PCNA, PCNX1, PDIA3, PFKP, PFN1, PGAM1, PGK1, PKM, PLIN3, POLR1G, PPIA, PPP1R12A, PPRC1, PRDX1, PRDX2, PRKAR2A, PSMA2, PSMB1, PSMB3, PSMB5, PSMB6, PSMC1, PSMC5, PSMC6,
PSMD2, PSMD3, PTBP1, RAN, RARS1, RFC1, RIF1, RPIA, RPL7, RPS14, RPS16, RPS18, RPS27A, RPS3, RPS4X, RRM2, RUVBL2, S100A9, SEPTIN9, SERPINB4, SERPINC1, SLC35F3, SMARCC2, SMR3B, SNRPA,
SNRPD3, SOD1, SP1, SPTAN1, SPTBN1, SQSTM1, SRRM2, STIP1, STMN1, TARDBP, TARS1, TCOF1, TCP1, TERF2IP, TKT, TLN1, TMC2, TOP2A, TOP2B, TPI1, TPM3, TPM4, TRIM28, TUBA1B, TUBA1C,
TUBA3E, TUBB, TUBB2A, TUBB4B, TUBB6, TUBB7P, TXN, TXNRD1, UBA1, VCP, VIM, XRCC6, YWHAE, YWHAZ, ZNF24
